Organism: Rattus norvegicus
Source: Alliance of Genome Resources disease annotations
Evidence codes: IEA electronic annotation

Associated genes (1):
- Trip12 (thyroid hormone receptor interactor 12): implicated via orthology, IEA based on TRIP12 (Hsa)

Disease: Clark-Baraitser syndrome
An autosomal dominant intellectual developmental disorder that has material basis in heterozygous mutation in the TRIP12 gene on chromosome 2q36.
Identifier: DOID:0080234
Synonyms: autosomal dominant intellectual disability 49; autosomal dominant mental retardation 49; Baraitser Syndrome; CLABARS; MRD49
Parent terms: is a autosomal dominant intellectual developmental disorder; is a hydrocephalus; is a syndrome; is a Facies; is a Growth Disorders; is a obesity
